Organism: Arabidopsis thaliana
Source: Gene Ontology annotations
Aspect: biological process
Evidence codes: IGI genetic interaction; IMP mutant phenotype

Genes annotated directly (2):
- HRS1: acts upstream of or within, IGI with AT3G25790 PMID:25723764
- WRKY75 (WRKY DNA-binding protein 75): acts upstream of or within, IMP PMID:17322336

Further genes annotated to more specific terms (14):
AT2G45630, AT5G18200, ATSDI1, CGA1, ELO1, F2KP, FBH4, GAI, GLB1, GNC, PLDEPSILON, SPX1, SPX3, TAP46

GO term: regulation of response to nutrient levels
Any process that modulates the frequency, rate or extent of a response to nutrient levels.
Identifier: GO:0032107
Parent terms: is a regulation of response to stimulus
Regulates: regulates response to nutrient levels
Child terms with annotated genes: regulation of sulfur utilization (1); regulation of nitrogen utilization (5); negative regulation of response to nutrient levels (1); positive regulation of response to nutrient levels (4); regulation of carbon utilization (2); regulation of carbohydrate utilization (2); regulation of cellular response to phosphate starvation (4)
